homocystinuria
Homo sapiens, Alliance of Genome Resources disease annotations

An amino acid metabolic disorder that involves an accumulation of homocysteine in the serum and an increased excretion of homocysteine in the urine.

Identifier: DOID:9263
Synonyms: CBS Deficiencies; CBS Deficiency; CBS-RELATED CONDITION; CLASSIC HOMOCYSTINURIA; Cystathionine Beta Synthase Deficiency; Cystathionine beta Synthase Deficiency Disease
Parent terms: is a connective tissue disease; is a Metabolic Brain Diseases, Inborn; is a amino acid metabolic disorder; is a hyperhomocysteinemia
Child terms with annotated genes: Methylmalonic Aciduria and Homocystinuria (7); Homocystinuria-Megaloblastic Anemia (1)
Evidence codes: IAGP association of genotype and phenotype; IEA electronic annotation

Associated genes (6):
- CBS (cystathionine beta-synthase): implicated via orthology, IEA based on CYS4 (Sce), Cbs (Dme), Cbs (Mmu) | implicated, IAGP PMID:7506602; IAGP
- CTH (cystathionine gamma-lyase): implicated via orthology, IEA based on Cth (Dme)
- MMADHC (metabolism of cobalamin associated D): implicated, IAGP
- MTHFR (methylenetetrahydrofolate reductase): implicated, IAGP
- MTRR (5-methyltetrahydrofolate-homocysteine methyltransferase reductase): implicated, IAGP PMID:15714522
- THAP11 (THAP domain containing 11): implicated, IAGP

Further genes annotated to more specific terms (5):
HCFC1 LMBRD1 MMACHC MTR PRDX1
